# DNAJC21

Organism: Homo sapiens
Source: Enrichr library Enrichr Submissions TF-Gene Coocurrence
Set type: genes that most often occur with a transcription factor in gene lists submitted by users
Resource: http://amp.pharm.mssm.edu/Enrichr

Genes (299):
CCAR1, PNN, GOLGA4, SEC62, CYCS, LRRFIP1, PPM1A, GPI, NMD3, PABPC4, PCM1, DUSP6, KTN1, ERBIN, BRWD1, LMNB1, LUC7L3, TOP1, CACYBP, SFPQ, NARS1, PXDN, CDV3, TCP1, FANCA,
FUBP1, NUCKS1, PABPC1, FLNB, CDK1, DEK, NCOA3, LARP4, PIK3R1, SQSTM1, G3BP2, KHSRP, HSPH1, HSPA5, CLTC, SCAF11, CISD2, CHD6, TXNIP, IVNS1ABP, BCLAF1, CPSF6, EPRS1, ANLN, EIF4A2,
TPM1, METAP2, RAN, SPAG9, RRP15, ATP1B1, MATR3, RANBP2, TRAF3, NAMPT, CUL3, SYNCRIP, UBE2D3, GTPBP4, DUSP1, TBL1XR1, THOC2, RTN4, EIF3A, HNRNPDL, RBM39, ARFGEF1, ODC1, WNK1, IFRD1,
LDHA, HNRNPH1, TOP2A, DDX46, PPIG, ATP2B1, SH3GLB1, EGR1, NKTR, SLC38A2, SRSF1, SPP1, CBX5, FOSL2, DDX18, LRIG1, DNAJA1, HMGCS1, IL6ST, HMGCR, WDR43, CTDSP2, OXR1, RAD23B, HNRNPA1,
ZNF292, ROCK2, SRSF7, SLK, SUB1, PTEN, SMC2, TAX1BP1, MBNL1, PRNP, DNAJA2, HOOK3, POLR1B, SMC3, NOP58, CDKN1A, GPCPD1, DDIT4, MRPS7, CNBP, POLR2D, ABCE1, HOOK2, EIF5, ESF1,
ARHGAP5, SREK1, SERBP1, EEA1, LBR, STRBP, HNRNPU, BAZ1A, MLF2, UGP2, PRP4K, ZC3H15, G3BP1, MAPK6, DNTTIP2, LARP1, YWHAZ, PKN1, MPHOSPH10, FKBP5, NR1D2, ATP2A2, RHOB, NOLC1, MAN2A1,
PPP1CB, NPM1, SET, PTP4A3, DNPEP, GADD45B, EIF1, RSL1D1, LYAR, NIPBL, EIF2S2, POLR1G, ITM2C, DDX21, CHD1, USP15, RPS24, INSIG1, CREB1, TNPO1, BTG2, DHX15, MAT2A, EEF1A1, ATP1A1,
SLC16A1, DDR2, BCAT1, SMC4, USP25, VIM, DMTF1, FXR1, BHLHE40, SLC38A1, MTDH, CD2AP, CSE1L, DNAJC2, PTP4A1, USP47, PNISR, KRR1, EIF4E, PPP1R12A, EIF4G2, AURKB, MDN1, RAI14, SSB,
SERPINB8, DENR, CEBPZ, PDPK1, ANKRD12, IDI1, MYC, NAP1L1, UPF2, VSIG2, DIS3, CALU, NR4A1, HSP90B1, UCHL5, AHNAK, IPO7, KPNB1, NEDD4L, HSP90AB1, RB1CC1, GNL3, CLIC4, BRIX1, HSPA4,
HSPA8, BZW2, PRPF40A, NASP, GLUL, CDK6, YBX3, PAPOLA, SF3B1, LRPPRC, COLEC11, NUCLEOLIN, XPO1, PSIP1, HSP90AA1, CCT5, HSPD1, EIF2S1, NOP56, CLIP1, ACSL3, RRM2, IPO5, PRKCSH, RPF2,
HNRNPA2B1, ITPR1, DST, JUN, EIF5B, CHORDC1, HOOK1, HNRNPD, AZIN1, SRCAP, KLF10, CHEK2, SRSF10, SMARCA5, CANX, ASNS, HMGB2, HSPA9, USP1, NAA50, MTHFD2, TPR, SGK1, CELSR1, TBC1D15,
MRPS12, PIGU, TMPO, TARS1, ATAD2, MKI67, USP9X, TOP2B, RIF1, DDX3X, TFRC, KIF5B, NSUN2, ROCK1, PKM, NAA15, SLTM, RBM25, PCDHB16, PITRM1, ATRX, FKBP4, MCM3, AKAP12
